GeneRIF Biological Term Annotations
Organism: Homo sapiens
Source: Harmonizome
Statements describing functions of genes distilled from biomedical publications

## csghv
Genes: CEBPB, PGF

## cd44highoct4ahigh
Genes: CD44, EPCAM, NANOG, POU5F1

## myopathycausing
Genes: ACTA1, TPM2

## proliferationsignaling
Genes: EWSR1, FLI1, PDGFB, PLD2

## forme
Genes: KCNQ1, TSC1

## egfrvegfhif1a
Genes: EGFR, HIF1A, VEGFA

## csnps
Genes: CYB5A, CYB5R3, CYP1B1

## mir4995p
Genes: FOXO4, MIR499A, NEWENTRY, PDCD4

## acylglycerols
Genes: DGAT1, PLA2G6, PNPLA2, PNPLA3, PNPLA4

## egfrgep100arf6
Genes: ARF6, EGFR, IQSEC1

## phosphateactivated
Genes: GLS2, TP53

## tissueinfiltrating
Genes: CCL5, CCR5, CXCL10, CXCR3, ITGAL, ITGB2

## hypertensionreview
Genes: MTHFR, RNLS

## cul7rbx1
Genes: CUL1, CUL7

## apoptosislinked
Genes: PDCD6, PDCD6IP

## hydrolysisdependent
Genes: ATRX, RAD51

## mir1231mediated
Genes: IFNAR1, MIR1231

## cacgtg
Genes: MYC, TFAP4

## fibromuscular
Genes: ACTA2, SERPINA1, TGFB1

## ageingrelated
Genes: KL, TGFB1

## ccdc6ret
Genes: CCDC6, RET, ROS1

## hairs
Genes: HSD17B2, LIPC

## egfregulated
Genes: ARNT, EGF, GLI1, MST1, PTGS2

## saltwasting
Genes: CYP21A2, KCNJ10

## cski
Genes: HIPK2, RNF111, SKI, SKIL, SMAD7, TGFB1

## factordirected
Genes: RABGEF1, TGFB1

## cd44highcd24low
Genes: CD24, CD44, YBX1

## cd49c
Genes: ADAMTS5, CD151, CD44, IGF1, ITGA3, MMP2

## csancer
Genes: BARD1, ELAVL1

## liverkidney
Genes: CFH, HLA-G

